# tumor necrosis factor receptor binding

Organism: Homo sapiens
Source: miEAA, miRPathDB GO Molecular function mature

microRNAs (4):
- hsa-miR-214-3p
- hsa-miR-146a-5p
- hsa-miR-34a-5p
- hsa-miR-361-3p
